GO term: positive regulation of substrate adhesion-dependent cell spreading
Species: Xenopus tropicalis
Database: Gene Ontology annotations
Description: Any process that activates or increases the frequency, rate or extent of substrate adhesion-dependent cell spreading.
Identifier: GO:1900026
Synonyms: positive regulation of cell spreading during cell substrate adhesion; positive regulation of substrate adhesion dependent cell spreading; up regulation of cell spreading during cell substrate adhesion; up regulation of substrate adhesion dependent cell spreading
Parent terms: is a positive regulation of cell-substrate adhesion; is a regulation of substrate adhesion-dependent cell spreading
Regulates: positively regulates substrate adhesion-dependent cell spreading
Aspect: biological process
Evidence codes: IBA biological aspect of ancestor

Genes annotated directly (1):
- triobp (TRIO and F-actin binding protein): involved in, IBA
